Organism: Homo sapiens
Source: ChIP-Atlas target genes
Method: ChIP-seq peaks within 1 kb of the transcription start site, averaged over public experiments; at most 1,000 genes are listed

Genes ranked by mean peak score (243):
MTRNR2L8, RGPD2, RGPD1, MTRNR2L2, MTRNR2L9, TMEM248, CCDC59, MTRNR2L10, ITFG2, LRP6, LARP1, AHCYL2, NDUFS7, MTRNR2L6, BUB1B, KGD4, SLC35A4, RBM8A, APBB3, CLPTM1, CCNB1, DPP8, KPTN, STAT6, TOMM40,
GTPBP10, ZCWPW1, MEPCE, PINX1, MAP2K7, LEO1, SRFBP1, SACM1L, CCT2, SEPTIN2, HDLBP, RBM14-RBM4, RBM14, POLE3, C9orf43, ZNF555, PEAK1, HMG20A, FAM133B, EIF4G2, ATP6V1F, PPWD1, CENPK, ASNS, ISG20,
HOXB13, SP1, KIFC1, C2orf42, RAPGEF6, KIFBP, TMED1, ABHD2, SMIM15, SBDS, LTA4H, NDUFA2, IK, COQ7, ATP5MC1, KMT2E, FAM168A, GFM1, VCPIP1, SNX8, IQUB, C8orf44-SGK3, RPS26, MNAT1, DUS3L,
RPS19, BLOC1S2, TNPO3, FASTKD4, PIK3R3, KAT5, AAAS, POLR3B, PDCL, MTRFR, NDUFB2, DAZAP2, ZNF624, RIC8B, KLHL12, MATCAP1, TSFM, TOMM7, SIRT4, LARP4, IREB2, FTL, RAMAC, MTIF2, FBXL18,
ATP5MC2, SSBP2, GRPEL2, CRCP, ATG101, TRMO, ZFYVE19, THG1L, DNAJC17, CZIB, SARNP, ORMDL2, MRPL45, TRAPPC9, CALCOCO1, SKIC2, NME1-NME2, NME1, NELFE, MXI1, LAMTOR4, ZNF674, KNL1, CCDC174, VEZT,
LRP1, FGD6, CRADD, ZNF77, TMTC3, PAIP2, MRPS35, MRPL27, KHDC4, EME1, COMMD1, CEP290, CCT4, GNPNAT1, DHPS, NBPF1, EIF4B, SPOP, CEP83, BNIP1, GPR137, CDK13, ATP5F1B, RPUSD4, SIRAL1,
TOMM40L, PGBD4, MIS18BP1, HARS2, HARS1, FAN1, EMC7, CDC73, TVP23B, MED11, ICE2, TPM3, H2AZ2, COPS7A, ABCF2, STT3A, SERINC4, ITGB3BP, HYPK, EFCAB7, SUPT7L, STARD6, SLC4A1AP, RGMB, NUF2,
MRPS14, GBA1, C18orf54, TPGS1, SNRPB, RAB30, PMVK, SWSAP1, SF3B5, PAAF1, HACL2, HSPA9, DIABLO, COA4, TRIM56, MLF2, DCTN2, CSNK1G1, ZBED5, DNAJC14, OSGEP, IMP3, EIF3CL, EIF3C, ECE1,
CATSPERG, APEX1, TP53I3, RAD52, ING4, IFNAR1, TIPARP, TRIP4, MAN2C1, FBXL13, COX14, ARMC10, TIGD6, HMGXB3, FDXACB1, CDC23, CFAP68, VPS4B, PGM2, DDX41, GPN3, FAM216A, DNAJC28, MRPL55, CNTRL,
C5, ATF7-NPFF, ATF7, OCEL1, CCDC146, RPLP0, OGA, CALU, NOP2, TSPO, GOSR1, NUTM1, NOP10, USPL1, TSGA10, HMGB1, C2orf15, CENPN

Factor: HEYL (hes related family bHLH transcription factor with YRPW motif like)
